Organism: Homo sapiens
Source: Harmonizome dataset GO Biological Process Annotations 2025
Set type: biological process
Association: gene-biological process associations from curated gene annotations
Measurement: association by literature curation

Genes (10):
- HEY1 (hes related family bHLH transcription factor with YRPW motif 1)
- IGF2 (insulin like growth factor 2)
- EREG (epiregulin)
- HEY2 (hes related family bHLH transcription factor with YRPW motif 2)
- ZBED6 (zinc finger BED-type containing 6)
- PTBP1 (polypyrimidine tract binding protein 1)
- RBPMS2 (RNA binding protein, mRNA processing factor 2)
- ID2 (inhibitor of DNA binding 2)
- FOXO4 (forkhead box O4)
- TCF23 (transcription factor 23)

Set: negative regulation of muscle cell differentiation
Any process that stops, prevents, or reduces the frequency, rate or extent of muscle cell differentiation. (Gene Ontology, GO_0051148)
Link: http://amigo.geneontology.org/amigo/term/GO:0051148
